Organism: Macaca mulatta
Source: Gene Ontology annotations
Aspect: cellular component
Evidence codes: IEA electronic annotation

Genes annotated directly (3):
- COL2A1: part of, IEA
- COL5A1: part of, IEA
- COL11A1: part of, IEA

GO term: collagen type XI trimer
A collagen heterotrimer containing type XI and type II alpha chains in alpha1(XI) alpha2(XI) alpha1(II) trimers; type XI collagen triple helices associate to form fibrils.
Identifier: GO:0005592
Parent terms: is a fibrillar collagen trimer
